ZNF331 (zinc finger protein 331)
Homo sapiens, ChEA3, Enrichr query co-occurrence library

Content: the 300 genes that most often appear with the factor in gene lists submitted for enrichment analysis

Co-occurring genes (294):
NR4A2, EGR1, RGS2, FOS, SLC2A3, NR4A3, BHLHE40, FOSB, ATF3, DUSP12, JUN, CXCR4, GADD45B, SGK1, JUNB, ZFP36, NR4A1, THBS1, TNFAIP3, CREM, DDIT4, NCOA3, MAFF, IRS2, CXCL8,
TSC22D3, NFKBIA, KLF4, KLF6, NAMPT, VEGFA, FOSL2, AURKB, BIRC3, BTG2, ITM2C, PPP1R15A, PIK3R1, CD83, SMIM29, PTGS2, MYC, RORA, PXDN, CSRNP1, ID2, SIK1, PFKFB3, CEBPD, CDKN1A,
ADM, DUSP2, COLEC11, PDE4D, LRIG1, DUSP5, MAFB, CXCL2, INSIG1, MAP3K8, BTG1, HOOK2, PGAP3, RGS1, TSPYL2, SOCS3, PHLDA1, FYN, SERPINB8, HSPA1A, SLC7A5, CITED2, ARL4C, PMAIP1, CEMIP2,
NEURL1, TOB1, IL1B, MT2A, TXNIP, PDE4B, CD69, VCAN, ELL2, SRGN, IER3, DUSP4, HHAT, TIPARP, ADAMTS1, DDR2, CXCL10, KLF10, PLAUR, CCL2, NFIL3, RGCC, VSIG2, IER2, ETS1,
RHOB, TIMP1, SLC38A1, TENT5C, ID3, ZFP36L2, PDPK1, CEBPB, PDK4, GPR183, FGFR1, ZFP36L1, EGR3, CD55, MCL1, DUSP6, EMP1, HIF1A, ERRFI1, SOD2, DLEC1, LONP1, TGFBR3, G0S2, LDLR,
IL32, ANXA1, JUND, KDM6B, VIM, MCM2, CCN1, KLF2, AKAP12, CTSB, ARID5B, LMNA, IL7R, PTGER4, NFKBIZ, YPEL5, TRIB1, ETS2, CD44, EZR, NEDD9, HBEGF, GADD45A, MYADM, ID1,
CCN2, SPRY1, AREG, MXD1, HOOK1, HMOX1, MT1X, DNAJB1, PRNP, GABARAPL1, SERPINE1, C5AR1, EGR2, NDRG1, TCF7L2, STK17B, BCL6, PRDM1, IRF1, SAMSN1, MALAT1, CCND2, CRISPLD2, CYP1B1, IL6,
IFI44L, FADS1, FKBP5, PELI1, GPX3, TUBA4A, THBD, PKN1, GATD3, SOCS2, BASP1, GDF15, ABCB1, NEDD4L, FANCA, HSPH1, CCL20, TGIF1, AHNAK, GPNMB, LGALS13, SOX4, GLUL, GEM, BCL2A1,
NIBAN1, GBP1, ISG15, SMAD7, RGS16, PLK2, KLHL24, AUTS2, FGL2, REL, CCL5, KLF9, LGALS3, NR3C1, PTP4A3, COTL1, ARRDC3, PLPPR3, MAF, OSER1, PDE4DIP, SLC19A2, HECA, CD36, ICAM1,
CHEK2, FOXO3, DDIT3, ZEB2, LMNB1, DUSP10, SBDS, HERPUD1, DPYSL2, TIMP3, PHACTR1, KCTD12, IFI6, AVPI1, IFRD1, TUBA1A, BAG3, MXI1, CLU, POLR1G, IGFBP3, EPAS1, SORL1, ITGA6, ABCA1,
IFITM2, LYZ, SPOCK2, CELSR1, SETBP1, SERPINB9, KIT, S100A4, RUNX3, STAT3, IFITM1, HMGB2, RNF125, PLPP3, FOXP1, TPM1, MME, FN1, CD74, ISG20, MT1E, ACTA2, HNRNPU, PLIN2, MLF2,
ZEB1, HSPB1, ZBTB16, JMY, CA2, APOLD1, GNPDA1, EVL, MYLK, TFRC, SERPINE2, ZBTB10, MELTF, ARL4A, PTP4A1, POLR1B, CHD2, BCL11A, NLRP3
